# SOX5 (SRY-box transcription factor 5)

Organism: Homo sapiens
Source: ChEA3 tissue library, hematopoietic
Content: genes co-expressed with the factor in samples of this tissue

Co-expressed genes (300):
PGR, CYP8B1, RP11-882I15.1, RP11-140C18.2, RP11-359P14.3, IGHVIII-5-2, SOD2P1, OR52E3P, RP11-468N14.12, KRTAP10-5, SNRPGP6, SNRPCP1, VN1R9P, NUP210P1, H2AC3P, OR6C74, RP11-296I10.5, AC018634.9, RP11-175M2.1, NOS2P1, H2AB2, MTCO1P21, CARD14, MTCO1P45, CDY22P,
RP11-56P9.6, AADAC, USH1G, IFNA1, JCHAINP1, RP4-799G3.2, BTG3P1, CYCSP4, ME2P1, RP11-56P9.5, KRT223P, RP11-366M4.8, PSMA2P1, RP11-31K23.1, CCER1, GXYLT1P4, NCMAP, NUTF2P2, DDX43P2, RIT2, RP11-153M7.3, CBY2, ECM1P1, CH17-248H7.2, RP5-1121H13.1,
NTAN1P3, KRT18P18, RP11-679I18.4, RP11-453N3.1, C10orf53, SLC2A2, TEX26, OR4A2P, MTCO2P7, RP3-454G6.2, KB-1247B1.1, SGO1P1, COX6CP15, RAD51AP2, AC104057.1, HCG22, PNLIPRP2, PROS2P, QNG1, TTC39A, RPL7P45, C8A, RP11-129H15.1, SVEP1, RP11-754I20.3,
SPACA6, CST9L, OR11I1P, CDH17, LPAL2, RP11-613E4.5, ATP1B1P1, ZNHIT3, AC007618.3, LIMD1, AC006335.11, TCP1P1, BEST3, NF1P1, THOC1, AKAIN1, GK5, SHROOM2, TMEM260, ARPC3P2, RGS7BP, TMEM169, DRD1, RP11-288G3.4, RP11-24C14.1,
RP11-436M15.1, ANAPC5, AC104131.1, ATP6V1B1, ANKRD36C, MLANA, SLFN12, TMEM145, LYARP1, TRIM51JP, RP11-744H18.1, TUBBP9, TTC36, RP11-529A4.4, TMEM128, SPACA9, OR8U3, VDAC3P1, RP11-262H14.5, ZP3, RP11-109L13.1, CGNL1, RP11-56P9.10, RBFOX1, SLC25A3P2,
TMEM213, ELOBP2, GPR33, IFNA13, WDPCP, TECRL, IFT38, ABCC12, GALNTL5, GADL1, CNTN6, NECTIN4-AS1, HLA-L, LHX9, FGB, STARD10, SF3A3P1, SLC25A5P2, BCL7C, PLCZ1, HIF3A, STRC, PTGR2, RP5-994D16.11, TMEM74B,
MARCHF9, ABCA4, ASCC1, PASD1, AC007279.2, ZNF705G, TFPI, NF2, CENPV, TTC34, RP11-342F17.1, HSPD1P18, DUXAP7, CALB1, AC004980.7, AMBN, GLCE, MLECP1, RP11-151H2.1, PCDH19, CACNA1A, PGM5P2, CDC27P3, CFAP97D1, TEX13C,
DAPK2, TPTE2P2, TAF12, PHF21A, PCDHA4, SNAPC5, RP11-206F17.2, AACS, MYLK3, EFCAB12, RP11-348H3.2, IFT88, ADH4, HSPA8P16, KCNA7, NOC2L, DYNC2LI1, NXPE1, PEX26, CDC50CP, CCDC157, CTC-281F24.3, SYT2, COL25A1, SIM2,
TNFRSF9, RP11-305O4.2, GRIK2, ANO2, SNRPD1, COA8, FGF13, RAB17, AUNIP, MYBPC2, TPD52L1, IGHVII-30-43, GPR157, KCNE4, AP1M2, TAS2R64P, RIMS2, DNAH7, CES1P1, ABCC10, RMND5B, SLC2A11, SLITRK5, RP11-268I9.4, DSPP,
L2HGDH, AP4S1, CPXM2, AL596220.1, AMD1P4, ALKBH4, AC007389.1, STK3, BTBD7P2, TEX9, HYLS1, GAMT, HYDIN2, PGAM1P12, AIM2, TATDN3, PCBP3, CDKL3, EFR3B, GHR, AE000658.25, RP11-777B9.4, XRCC2, MIGA1, MTCO1P8,
SAG, TFDP3, RP11-8P13.1, SLC35F4, CD200R1L, TUSC3, ZC2HC1C, EMC4, CT55, CEP43, RP11-294O2.1, ZNF394, MED15P7, TSPAN12, SEMA5A, HMGN1P4, AP000936.1, RP11-639F1.1, ETF1P3, PYHIN1, TTC1, OR4C4P, RP11-466F5.3, ENAM, SOX13,
MTERF3, FAM110D, ABCA8, TRIM16L, DUOX2, GABRA2, FKBP1A, PTPRJ, ATP5PBP4, CUX2, RP11-414C16.1, MTFMT, BNIP3P41, PHACTR3, MYO10, HES2, FHOD1, BNIP3P28, PSMG4, RPS6KA5, GEMIN6, RPS15AP38, PIK3R4, HCAR1, ZNF526
